Organism: Homo sapiens
Source: DSigDB
Evidence: text mining of abstracts

Genes named with it (4):
- ACE (angiotensin I converting enzyme): PMID 20564493, 23743058, 23743058, 24359711, 24791712, 22693035
- MPO (myeloperoxidase): PMID 24821130, 21764674, 24455859, 23311341, 23311341, 23101394
- SLC7A1 (solute carrier family 7 member 1): PMID 23121328, 19653130, 20623623, 23374457, 20797999, 23101394
- MTOR (mechanistic target of rapamycin kinase): PMID 23477682, 21800901, 22147548, 22921350, 22410419

Compound: 2,6-Di-tert-butyl-4-methylphenol
